# Brain - Putamen (Basal Ganglia) Male 50-59

Organism: Homo sapiens
Source: Enrichr library GTEx Tissues V8 2023
Set type: genes expressed above or below average in a tissue or tissue sample
Resource: https://gtexportal.org/home/

Up-regulated or higher (100):
ADORA2A, AMBN, AMER2, ANO3, ARPP19, ARPP21, ASIC1, ASPHD1, BAALC, C1QTNF4, CABLES1, CACNG4, CERCAM, CHAT, CNDP1, CORT, CPLX1, CST3, CTXN1, CYP46A1, DACT2, DGKB, DLX6, DRD1, DRD2,
EFR3B, ENHO, ENTPD3, ETNPPL, EYA1, FAM171A1, FBXL16, GAREM2, GBX2, GNG7, GPC5, GPR37L1, GPR6, GPR85, GPR88, GPRC5B, GRM3, HAGHL, HCN2, HDAC11, HHIPL1, HPCA, HRH3, HS3ST5, HTR6,
KCNF1, KCNH4, KCNJ10, KCNJ14, KCTD17, LRRC10B, LRTM2, MEGF10, METRN, MLC1, MT3, NGEF, NRGN, OLFM2, OLIG2, ONECUT2, OPALIN, OTOF, PCP4, PDE10A, PDE1B, PPP1R1B, PPP3CA, PSD2, PTPN5,
QDPR, RASD2, RESP18, RGS14, RGS20, RGS9, RLBP1, RPRML, SCN4B, SFXN5, SIX3, SLC18A3, SLC1A2, SLC24A2, SLC25A23, SLC6A12, SP9, SPEF1, ST8SIA3, SYNDIG1L, TAC1, TMEM158, TMEM235, TRIL, TTYH1
